Pathway: pentose phosphate pathway (non-oxidative branch)
Species: Mus musculus
Database: MouseCyc, ConsensusPathDB

Genes (6):
- Tktl1 (transketolase-like 1)
- Rpia (ribose 5-phosphate isomerase A)
- Tkt (transketolase)
- Tktl2 (transketolase-like 2)
- Rpe (ribulose-5-phosphate-3-epimerase)
- Taldo1 (transaldolase 1)
